# regulation of calcium ion transmembrane transport

Organism: Rattus norvegicus
Source: Gene Ontology annotations
Aspect: biological process
Evidence codes: IEA electronic annotation; IMP mutant phenotype; ISO sequence orthology

Any process that modulates the frequency, rate or extent of calcium ion transmembrane transport.

Genes annotated directly (5):
- Atp1b1 (ATPase Na+/K+ transporting subunit beta 1): involved in, IEA; ISO
- Hrc (histidine rich calcium binding protein): involved in, ISO
- Ptpn22 (protein tyrosine phosphatase, non-receptor type 22): involved in, IMP PMID:25505293
- Sumo1 (small ubiquitin-like modifier 1): involved in, ISO
- Dmd (dystrophin): involved in, IEA; ISO

Genes annotated directly: acts upstream of or within, ISO (4):
- Tspan13 (tetraspanin 13)
- Pik3cg (phosphatidylinositol-4,5-bisphosphate 3-kinase, catalytic subunit gamma)
- Tmc2 (transmembrane channel-like 2)
- Tmc1 (transmembrane channel-like 1)

Further genes annotated to more specific terms (155):
Abl1 Adcyap1r1 Adrb1 Adrb2 Afg3l2 Agtr1a Ahr Akap5 Akap6 Akt1 Ank2 Aplnr Asph Atg5 Atp1a2 Bak1 Bax Bcl2 Bdkrb1 Bin1 Bmp4 Cacna1c Cacna1d Cacna2d1 Cacnb1
Cacnb2 Cacng1 Cacng6 Calca Calm1 Calm2 Calm3 Calml3 Camk2d Capn3 Casq1 Casq2 Cav1 Cbarp Cd19 Cd4 Cemip Chd7 Chrna4 Clic2 Coro1a Cx3cl1 Cxcl10 Cxcl11 Cxcl9
Cxcr3 Cyba Dbi Dhrs7c Diaph1 Drd1 Ednra Epo F2 F2r F2rl3 Fbxo11 Fcrl5 Ffar1 Fkbp1a Fkbp1b Fmr1 Fyn G6pd Gimap5 Gjc2 Gper1 Gpr39 Grin1 Grm6
Gstm2 Gstm7 Gsto1 Il13 Itgb3 Kcnk16 Kcnn4 Lhcgr Lime1 Lyn Mcub Mettl21c Mir1 Mir133a1 Mir1a-1 Mir200c Mir208a Mir208b Mir21 Mir499a Ms4a1 Ms4a2 Ngf Nol3 Nos1ap
Nppa Npsr1 Ntsr1 Oga P2rx1 P2rx4 P2rx5 P2rx7 P2ry6 Pde4b Pde4d Pdpk1 Pla2g1b Plcg1 Pln Plp1 Pml Prkce Prkd1 Prnp Psen2 Ptgdr2 Ptger3 Ptk2b Ptpn6
Rapgef3 Rem1 Rgs9 Ryr2 Selenon Sestd1 Slc25a23 Slc8a1 Sln Snca Spg7 Sri Tgfb1 Tgfb2 Thy1 Tmbim6 Tmem38a Tmem38b Tor2a Trdn Trpc1 Trpc3 Ubash3b Ubqln1 Ubr3
Ucp2 Vdac1 Xcl1 Ywhae Zfas1

Identifier: GO:1903169
Synonyms: regulation of calcium ion membrane transport; regulation of transmembrane calcium transport
Parent terms: is a regulation of calcium ion transport; is a regulation of monoatomic cation transmembrane transport
Regulates: regulates calcium ion transmembrane transport
Child terms with annotated genes: regulation of calcium ion transport into cytosol (22); regulation of release of sequestered calcium ion into cytosol (85); regulation of calcium import into the mitochondrion (8); regulation of calcium ion transmembrane transport via high voltage-gated calcium channel (21); negative regulation of calcium ion transmembrane transport (40); positive regulation of calcium ion transmembrane transport (69); regulation of calcium ion import across plasma membrane (14); regulation of calcium ion export across plasma membrane (7)
